Organism: Mus musculus
Source: MSigDB 2026.2.Mm, GO biological process

Members (17):
Ccdc18, Fam83a, Ghrl, Lpl, Mir103-1, Mir103-2, Mir143, Ncoa1, Ncoa2, Nr1h4, Nsrp1, Pparg, Prkaa1, Sh3pxd2b, Sirt1, Sorl1, Trpm4

Set: GOBP_POSITIVE_REGULATION_OF_ADIPOSE_TISSUE_DEVELOPMENT
positive regulation of adipose tissue development
Exact source: GO:1904179
